# Herpes simplex virus 1 infection (part 1 of 2)

Organism: Homo sapiens
Source: miEAA, KEGG mature

microRNAs (2266):
hsa-let-7a-2-3p, hsa-let-7a-3p, hsa-let-7a-5p, hsa-let-7b-3p, hsa-let-7b-5p, hsa-let-7c-3p, hsa-let-7c-5p, hsa-let-7d-5p, hsa-let-7e-5p, hsa-let-7f-1-3p, hsa-let-7f-2-3p, hsa-let-7f-5p, hsa-let-7g-3p, hsa-let-7g-5p, hsa-let-7i-5p, hsa-miR-1-3p, hsa-miR-100-3p, hsa-miR-100-5p, hsa-miR-101-3p, hsa-miR-101-5p, hsa-miR-103a-2-5p, hsa-miR-103a-3p, hsa-miR-103b, hsa-miR-105-5p, hsa-miR-106a-3p,
hsa-miR-106a-5p, hsa-miR-106b-3p, hsa-miR-106b-5p, hsa-miR-107, hsa-miR-10a-3p, hsa-miR-10a-5p, hsa-miR-10b-3p, hsa-miR-10b-5p, hsa-miR-1178-3p, hsa-miR-1178-5p, hsa-miR-1179, hsa-miR-1180-3p, hsa-miR-1180-5p, hsa-miR-1182, hsa-miR-1183, hsa-miR-1184, hsa-miR-1185-1-3p, hsa-miR-1185-2-3p, hsa-miR-1185-5p, hsa-miR-1193, hsa-miR-1199-5p, hsa-miR-1200, hsa-miR-1202, hsa-miR-1203, hsa-miR-1205,
hsa-miR-1206, hsa-miR-1207-3p, hsa-miR-1207-5p, hsa-miR-1208, hsa-miR-122-3p, hsa-miR-122-5p, hsa-miR-1224-3p, hsa-miR-1224-5p, hsa-miR-1225-3p, hsa-miR-1225-5p, hsa-miR-1226-3p, hsa-miR-1226-5p, hsa-miR-1227-3p, hsa-miR-1228-3p, hsa-miR-1228-5p, hsa-miR-1229-3p, hsa-miR-1229-5p, hsa-miR-122b-3p, hsa-miR-122b-5p, hsa-miR-1233-3p, hsa-miR-1233-5p, hsa-miR-1234-3p, hsa-miR-1236-3p, hsa-miR-1236-5p, hsa-miR-1237-3p,
hsa-miR-1237-5p, hsa-miR-1238-3p, hsa-miR-124-3p, hsa-miR-124-5p, hsa-miR-1244, hsa-miR-1245a, hsa-miR-1245b-3p, hsa-miR-1245b-5p, hsa-miR-1246, hsa-miR-1247-3p, hsa-miR-1247-5p, hsa-miR-1248, hsa-miR-1249-5p, hsa-miR-1250-3p, hsa-miR-1250-5p, hsa-miR-1251-3p, hsa-miR-1251-5p, hsa-miR-1252-3p, hsa-miR-1252-5p, hsa-miR-1253, hsa-miR-1255a, hsa-miR-1255b-2-3p, hsa-miR-1255b-5p, hsa-miR-1257, hsa-miR-1258,
hsa-miR-125a-3p, hsa-miR-125a-5p, hsa-miR-125b-1-3p, hsa-miR-125b-2-3p, hsa-miR-125b-5p, hsa-miR-126-3p, hsa-miR-126-5p, hsa-miR-1260a, hsa-miR-1260b, hsa-miR-1261, hsa-miR-1262, hsa-miR-1264, hsa-miR-1265, hsa-miR-1266-3p, hsa-miR-1266-5p, hsa-miR-1267, hsa-miR-1268a, hsa-miR-1268b, hsa-miR-1269a, hsa-miR-1269b, hsa-miR-127-5p, hsa-miR-1270, hsa-miR-1271-3p, hsa-miR-1272, hsa-miR-1273h-3p,
hsa-miR-1273h-5p, hsa-miR-1275, hsa-miR-1276, hsa-miR-1277-5p, hsa-miR-1278, hsa-miR-1279, hsa-miR-128-3p, hsa-miR-1281, hsa-miR-1282, hsa-miR-1283, hsa-miR-1284, hsa-miR-1285-3p, hsa-miR-1285-5p, hsa-miR-1286, hsa-miR-1287-3p, hsa-miR-1287-5p, hsa-miR-1288-5p, hsa-miR-1289, hsa-miR-129-1-3p, hsa-miR-129-2-3p, hsa-miR-129-5p, hsa-miR-1290, hsa-miR-1291, hsa-miR-1292-3p, hsa-miR-1292-5p,
hsa-miR-1293, hsa-miR-1295a, hsa-miR-1295b-3p, hsa-miR-1295b-5p, hsa-miR-1296-3p, hsa-miR-1296-5p, hsa-miR-1297, hsa-miR-1298-3p, hsa-miR-1298-5p, hsa-miR-1299, hsa-miR-1301-3p, hsa-miR-1301-5p, hsa-miR-1303, hsa-miR-1304-3p, hsa-miR-1304-5p, hsa-miR-1305, hsa-miR-1306-3p, hsa-miR-1306-5p, hsa-miR-1307-3p, hsa-miR-130a-3p, hsa-miR-130a-5p, hsa-miR-130b-3p, hsa-miR-130b-5p, hsa-miR-132-3p, hsa-miR-1321,
hsa-miR-1322, hsa-miR-1323, hsa-miR-1324, hsa-miR-133a-3p, hsa-miR-133a-5p, hsa-miR-133b, hsa-miR-134-3p, hsa-miR-134-5p, hsa-miR-1343-3p, hsa-miR-1343-5p, hsa-miR-135a-3p, hsa-miR-135a-5p, hsa-miR-135b-3p, hsa-miR-135b-5p, hsa-miR-136-5p, hsa-miR-137-3p, hsa-miR-138-1-3p, hsa-miR-138-2-3p, hsa-miR-138-5p, hsa-miR-139-3p, hsa-miR-139-5p, hsa-miR-140-3p, hsa-miR-140-5p, hsa-miR-141-3p, hsa-miR-141-5p,
hsa-miR-142-3p, hsa-miR-142-5p, hsa-miR-143-3p, hsa-miR-143-5p, hsa-miR-144-3p, hsa-miR-144-5p, hsa-miR-145-3p, hsa-miR-145-5p, hsa-miR-1468-3p, hsa-miR-1468-5p, hsa-miR-146a-3p, hsa-miR-146a-5p, hsa-miR-146b-3p, hsa-miR-146b-5p, hsa-miR-1470, hsa-miR-147a, hsa-miR-147b-3p, hsa-miR-148a-3p, hsa-miR-148a-5p, hsa-miR-148b-3p, hsa-miR-148b-5p, hsa-miR-149-3p, hsa-miR-149-5p, hsa-miR-150-3p, hsa-miR-150-5p,
hsa-miR-151a-3p, hsa-miR-151a-5p, hsa-miR-151b, hsa-miR-152-3p, hsa-miR-152-5p, hsa-miR-153-3p, hsa-miR-153-5p, hsa-miR-1538, hsa-miR-1539, hsa-miR-154-5p, hsa-miR-155-3p, hsa-miR-155-5p, hsa-miR-1587, hsa-miR-15a-3p, hsa-miR-15a-5p, hsa-miR-15b-3p, hsa-miR-15b-5p, hsa-miR-16-1-3p, hsa-miR-16-2-3p, hsa-miR-16-5p, hsa-miR-17-3p, hsa-miR-17-5p, hsa-miR-181a-2-3p, hsa-miR-181a-3p, hsa-miR-181a-5p,
hsa-miR-181b-2-3p, hsa-miR-181b-3p, hsa-miR-181b-5p, hsa-miR-181c-5p, hsa-miR-181d-3p, hsa-miR-181d-5p, hsa-miR-182-5p, hsa-miR-1825, hsa-miR-1827, hsa-miR-183-3p, hsa-miR-183-5p, hsa-miR-184, hsa-miR-185-3p, hsa-miR-185-5p, hsa-miR-186-3p, hsa-miR-186-5p, hsa-miR-187-3p, hsa-miR-187-5p, hsa-miR-188-3p, hsa-miR-188-5p, hsa-miR-18a-3p, hsa-miR-18a-5p, hsa-miR-18b-5p, hsa-miR-1908-5p, hsa-miR-1909-3p,
hsa-miR-190a-3p, hsa-miR-190a-5p, hsa-miR-190b-5p, hsa-miR-191-3p, hsa-miR-1910-3p, hsa-miR-1910-5p, hsa-miR-1911-3p, hsa-miR-1911-5p, hsa-miR-1912-3p, hsa-miR-1913, hsa-miR-1914-3p, hsa-miR-1914-5p, hsa-miR-1915-3p, hsa-miR-1915-5p, hsa-miR-192-3p, hsa-miR-192-5p, hsa-miR-193a-3p, hsa-miR-193a-5p, hsa-miR-193b-3p, hsa-miR-193b-5p, hsa-miR-194-3p, hsa-miR-194-5p, hsa-miR-195-3p, hsa-miR-195-5p, hsa-miR-196a-3p,
hsa-miR-196a-5p, hsa-miR-196b-5p, hsa-miR-197-3p, hsa-miR-197-5p, hsa-miR-1972, hsa-miR-1976, hsa-miR-198, hsa-miR-199a-3p, hsa-miR-199a-5p, hsa-miR-199b-3p, hsa-miR-199b-5p, hsa-miR-19a-3p, hsa-miR-19a-5p, hsa-miR-19b-1-5p, hsa-miR-19b-2-5p, hsa-miR-19b-3p, hsa-miR-200a-3p, hsa-miR-200a-5p, hsa-miR-200b-3p, hsa-miR-200b-5p, hsa-miR-200c-3p, hsa-miR-200c-5p, hsa-miR-202-3p, hsa-miR-202-5p, hsa-miR-203a-3p,
hsa-miR-203a-5p, hsa-miR-203b-3p, hsa-miR-204-3p, hsa-miR-204-5p, hsa-miR-205-3p, hsa-miR-205-5p, hsa-miR-2052, hsa-miR-2053, hsa-miR-2054, hsa-miR-206, hsa-miR-208a-3p, hsa-miR-208a-5p, hsa-miR-208b-3p, hsa-miR-208b-5p, hsa-miR-20a-3p, hsa-miR-20a-5p, hsa-miR-20b-3p, hsa-miR-20b-5p, hsa-miR-21-3p, hsa-miR-21-5p, hsa-miR-210-3p, hsa-miR-211-3p, hsa-miR-211-5p, hsa-miR-2110, hsa-miR-2113,
hsa-miR-2114-3p, hsa-miR-2114-5p, hsa-miR-2115-3p, hsa-miR-2115-5p, hsa-miR-2116-3p, hsa-miR-2117, hsa-miR-212-3p, hsa-miR-212-5p, hsa-miR-214-3p, hsa-miR-214-5p, hsa-miR-215-3p, hsa-miR-215-5p, hsa-miR-216a-3p, hsa-miR-216a-5p, hsa-miR-216b-3p, hsa-miR-216b-5p, hsa-miR-217-5p, hsa-miR-218-1-3p, hsa-miR-218-2-3p, hsa-miR-218-5p, hsa-miR-219a-1-3p, hsa-miR-219a-2-3p, hsa-miR-219a-5p, hsa-miR-219b-3p, hsa-miR-219b-5p,
hsa-miR-22-3p, hsa-miR-22-5p, hsa-miR-221-3p, hsa-miR-221-5p, hsa-miR-222-3p, hsa-miR-222-5p, hsa-miR-223-3p, hsa-miR-223-5p, hsa-miR-224-3p, hsa-miR-224-5p, hsa-miR-2276-3p, hsa-miR-2276-5p, hsa-miR-2278, hsa-miR-2355-5p, hsa-miR-2392, hsa-miR-23a-3p, hsa-miR-23a-5p, hsa-miR-23b-3p, hsa-miR-23b-5p, hsa-miR-23c, hsa-miR-24-2-5p, hsa-miR-24-3p, hsa-miR-2467-3p, hsa-miR-2467-5p, hsa-miR-25-3p,
hsa-miR-25-5p, hsa-miR-2681-3p, hsa-miR-2681-5p, hsa-miR-2682-3p, hsa-miR-2682-5p, hsa-miR-26a-1-3p, hsa-miR-26a-2-3p, hsa-miR-26a-5p, hsa-miR-26b-3p, hsa-miR-26b-5p, hsa-miR-27a-3p, hsa-miR-27a-5p, hsa-miR-27b-3p, hsa-miR-27b-5p, hsa-miR-28-3p, hsa-miR-28-5p, hsa-miR-2861, hsa-miR-2909, hsa-miR-296-3p, hsa-miR-296-5p, hsa-miR-297, hsa-miR-298, hsa-miR-299-5p, hsa-miR-29a-3p, hsa-miR-29a-5p,
hsa-miR-29b-1-5p, hsa-miR-29b-2-5p, hsa-miR-29b-3p, hsa-miR-29c-3p, hsa-miR-300, hsa-miR-301a-3p, hsa-miR-301a-5p, hsa-miR-301b-3p, hsa-miR-301b-5p, hsa-miR-302a-3p, hsa-miR-302a-5p, hsa-miR-302b-3p, hsa-miR-302b-5p, hsa-miR-302c-3p, hsa-miR-302c-5p, hsa-miR-302d-3p, hsa-miR-302d-5p, hsa-miR-302e, hsa-miR-302f, hsa-miR-3064-3p, hsa-miR-3064-5p, hsa-miR-3065-3p, hsa-miR-3065-5p, hsa-miR-3074-3p, hsa-miR-3074-5p,
hsa-miR-30a-3p, hsa-miR-30a-5p, hsa-miR-30b-3p, hsa-miR-30b-5p, hsa-miR-30c-1-3p, hsa-miR-30c-2-3p, hsa-miR-30c-5p, hsa-miR-30d-3p, hsa-miR-30d-5p, hsa-miR-30e-3p, hsa-miR-30e-5p, hsa-miR-31-3p, hsa-miR-31-5p, hsa-miR-3115, hsa-miR-3116, hsa-miR-3117-3p, hsa-miR-3117-5p, hsa-miR-3118, hsa-miR-3119, hsa-miR-3120-3p, hsa-miR-3120-5p, hsa-miR-3121-3p, hsa-miR-3121-5p, hsa-miR-3122, hsa-miR-3123,
hsa-miR-3124-3p, hsa-miR-3125, hsa-miR-3127-3p, hsa-miR-3128, hsa-miR-3129-3p, hsa-miR-3129-5p, hsa-miR-3130-3p, hsa-miR-3130-5p, hsa-miR-3131, hsa-miR-3132, hsa-miR-3133, hsa-miR-3134, hsa-miR-3135b, hsa-miR-3136-3p, hsa-miR-3136-5p, hsa-miR-3137, hsa-miR-3138, hsa-miR-3139, hsa-miR-3141, hsa-miR-3142, hsa-miR-3143, hsa-miR-3144-3p, hsa-miR-3144-5p, hsa-miR-3145-3p, hsa-miR-3145-5p,
hsa-miR-3146, hsa-miR-3147, hsa-miR-3148, hsa-miR-3149, hsa-miR-3150a-3p, hsa-miR-3150b-3p, hsa-miR-3151-5p, hsa-miR-3152-3p, hsa-miR-3152-5p, hsa-miR-3153, hsa-miR-3154, hsa-miR-3155a, hsa-miR-3155b, hsa-miR-3156-3p, hsa-miR-3156-5p, hsa-miR-3157-3p, hsa-miR-3157-5p, hsa-miR-3158-5p, hsa-miR-3159, hsa-miR-3160-3p, hsa-miR-3160-5p, hsa-miR-3161, hsa-miR-3162-3p, hsa-miR-3162-5p, hsa-miR-3163,
hsa-miR-3164, hsa-miR-3165, hsa-miR-3166, hsa-miR-3167, hsa-miR-3168, hsa-miR-3169, hsa-miR-3170, hsa-miR-3171, hsa-miR-3173-3p, hsa-miR-3173-5p, hsa-miR-3175, hsa-miR-3176, hsa-miR-3177-3p, hsa-miR-3178, hsa-miR-3179, hsa-miR-3180-5p, hsa-miR-3182, hsa-miR-3183, hsa-miR-3184-3p, hsa-miR-3184-5p, hsa-miR-3185, hsa-miR-3186-3p, hsa-miR-3186-5p, hsa-miR-3187-3p, hsa-miR-3187-5p,
hsa-miR-3188, hsa-miR-3189-3p, hsa-miR-3190-3p, hsa-miR-3190-5p, hsa-miR-3191-3p, hsa-miR-3191-5p, hsa-miR-3192-3p, hsa-miR-3192-5p, hsa-miR-3193, hsa-miR-3194-3p, hsa-miR-3194-5p, hsa-miR-3197, hsa-miR-3198, hsa-miR-3199, hsa-miR-32-3p, hsa-miR-32-5p, hsa-miR-3200-3p, hsa-miR-3200-5p, hsa-miR-3202, hsa-miR-320a-3p, hsa-miR-320b, hsa-miR-320c, hsa-miR-320d, hsa-miR-320e, hsa-miR-323a-3p,
hsa-miR-323a-5p, hsa-miR-323b-5p, hsa-miR-324-3p, hsa-miR-324-5p, hsa-miR-325, hsa-miR-326, hsa-miR-328-3p, hsa-miR-329-3p, hsa-miR-329-5p, hsa-miR-330-3p, hsa-miR-330-5p, hsa-miR-331-3p, hsa-miR-331-5p, hsa-miR-335-3p, hsa-miR-335-5p, hsa-miR-337-3p, hsa-miR-338-3p, hsa-miR-338-5p, hsa-miR-339-3p, hsa-miR-339-5p, hsa-miR-33a-3p, hsa-miR-33a-5p, hsa-miR-33b-3p, hsa-miR-33b-5p, hsa-miR-340-3p,
hsa-miR-340-5p, hsa-miR-342-3p, hsa-miR-345-3p, hsa-miR-345-5p, hsa-miR-346, hsa-miR-34a-3p, hsa-miR-34a-5p, hsa-miR-34b-3p, hsa-miR-34b-5p, hsa-miR-34c-3p, hsa-miR-34c-5p, hsa-miR-3529-3p, hsa-miR-3529-5p, hsa-miR-3605-5p, hsa-miR-3606-3p, hsa-miR-3606-5p, hsa-miR-3609, hsa-miR-361-3p, hsa-miR-361-5p, hsa-miR-3611, hsa-miR-3612, hsa-miR-3613-3p, hsa-miR-3614-3p, hsa-miR-3614-5p, hsa-miR-3615,
hsa-miR-3616-3p, hsa-miR-3616-5p, hsa-miR-3617-5p, hsa-miR-3618, hsa-miR-3619-3p, hsa-miR-3619-5p, hsa-miR-362-3p, hsa-miR-362-5p, hsa-miR-3620-3p, hsa-miR-3620-5p, hsa-miR-3622a-3p, hsa-miR-3622a-5p, hsa-miR-3622b-3p, hsa-miR-3622b-5p, hsa-miR-363-3p, hsa-miR-363-5p, hsa-miR-3646, hsa-miR-3649, hsa-miR-3650, hsa-miR-3651, hsa-miR-3652, hsa-miR-3655, hsa-miR-3657, hsa-miR-3658, hsa-miR-365a-3p,
hsa-miR-365a-5p, hsa-miR-365b-3p, hsa-miR-365b-5p, hsa-miR-3660, hsa-miR-3661, hsa-miR-3662, hsa-miR-3663-3p, hsa-miR-3663-5p, hsa-miR-3664-3p, hsa-miR-3664-5p, hsa-miR-3665, hsa-miR-3666, hsa-miR-3667-3p, hsa-miR-3667-5p, hsa-miR-3668, hsa-miR-367-3p, hsa-miR-367-5p, hsa-miR-3671, hsa-miR-3672, hsa-miR-3674, hsa-miR-3675-3p, hsa-miR-3675-5p, hsa-miR-3678-3p, hsa-miR-3678-5p, hsa-miR-3679-3p,
hsa-miR-3679-5p, hsa-miR-3680-3p, hsa-miR-3680-5p, hsa-miR-3681-3p, hsa-miR-3681-5p, hsa-miR-3682-3p, hsa-miR-3682-5p, hsa-miR-3685, hsa-miR-3686, hsa-miR-3688-3p, hsa-miR-3688-5p, hsa-miR-3689a-3p, hsa-miR-3689a-5p, hsa-miR-3689b-3p, hsa-miR-3689b-5p, hsa-miR-3689c, hsa-miR-3689d, hsa-miR-3689e, hsa-miR-3689f, hsa-miR-369-3p, hsa-miR-3690, hsa-miR-3691-3p, hsa-miR-3691-5p, hsa-miR-3692-3p, hsa-miR-3692-5p,
hsa-miR-370-3p, hsa-miR-370-5p, hsa-miR-3714, hsa-miR-371a-3p, hsa-miR-371a-5p, hsa-miR-371b-3p, hsa-miR-371b-5p, hsa-miR-372-3p, hsa-miR-372-5p, hsa-miR-373-3p, hsa-miR-373-5p, hsa-miR-374a-3p, hsa-miR-374a-5p, hsa-miR-374b-3p, hsa-miR-374b-5p, hsa-miR-374c-3p, hsa-miR-374c-5p, hsa-miR-375-3p, hsa-miR-376a-2-5p, hsa-miR-376a-3p, hsa-miR-376a-5p, hsa-miR-376b-3p, hsa-miR-376b-5p, hsa-miR-376c-3p, hsa-miR-376c-5p,
hsa-miR-377-3p, hsa-miR-377-5p, hsa-miR-378a-3p, hsa-miR-378a-5p, hsa-miR-378b, hsa-miR-378c, hsa-miR-378d, hsa-miR-378e, hsa-miR-378f, hsa-miR-378g, hsa-miR-378h, hsa-miR-378i, hsa-miR-378j, hsa-miR-379-3p, hsa-miR-379-5p, hsa-miR-380-3p, hsa-miR-380-5p, hsa-miR-381-3p, hsa-miR-381-5p, hsa-miR-382-3p, hsa-miR-382-5p, hsa-miR-383-3p, hsa-miR-383-5p, hsa-miR-384, hsa-miR-3907,
hsa-miR-3908, hsa-miR-3909, hsa-miR-3910, hsa-miR-3911, hsa-miR-3912-5p, hsa-miR-3913-3p, hsa-miR-3913-5p, hsa-miR-3914, hsa-miR-3915, hsa-miR-3916, hsa-miR-3917, hsa-miR-3918, hsa-miR-3919, hsa-miR-3920, hsa-miR-3921, hsa-miR-3922-3p, hsa-miR-3922-5p, hsa-miR-3923, hsa-miR-3924, hsa-miR-3925-3p, hsa-miR-3925-5p, hsa-miR-3926, hsa-miR-3927-3p, hsa-miR-3927-5p, hsa-miR-3928-3p,
hsa-miR-3928-5p, hsa-miR-3929, hsa-miR-3934-3p, hsa-miR-3934-5p, hsa-miR-3935, hsa-miR-3936, hsa-miR-3937, hsa-miR-3938, hsa-miR-3940-3p, hsa-miR-3940-5p, hsa-miR-3941, hsa-miR-3942-3p, hsa-miR-3943, hsa-miR-3944-5p, hsa-miR-3945, hsa-miR-3972, hsa-miR-3973, hsa-miR-3974, hsa-miR-3975, hsa-miR-3976, hsa-miR-3977, hsa-miR-3978, hsa-miR-409-3p, hsa-miR-409-5p, hsa-miR-410-3p,
hsa-miR-410-5p, hsa-miR-411-3p, hsa-miR-411-5p, hsa-miR-412-3p, hsa-miR-421, hsa-miR-422a, hsa-miR-423-3p, hsa-miR-423-5p, hsa-miR-424-5p, hsa-miR-425-3p, hsa-miR-425-5p, hsa-miR-4251, hsa-miR-4252, hsa-miR-4253, hsa-miR-4254, hsa-miR-4255, hsa-miR-4257, hsa-miR-4258, hsa-miR-4259, hsa-miR-4261, hsa-miR-4262, hsa-miR-4263, hsa-miR-4264, hsa-miR-4265, hsa-miR-4266,
hsa-miR-4267, hsa-miR-4268, hsa-miR-4269, hsa-miR-4270, hsa-miR-4271, hsa-miR-4272, hsa-miR-4273, hsa-miR-4274, hsa-miR-4275, hsa-miR-4276, hsa-miR-4277, hsa-miR-4278, hsa-miR-4279, hsa-miR-4280, hsa-miR-4282, hsa-miR-4283, hsa-miR-4284, hsa-miR-4286, hsa-miR-4287, hsa-miR-4288, hsa-miR-4289, hsa-miR-429, hsa-miR-4290, hsa-miR-4291, hsa-miR-4292,
hsa-miR-4293, hsa-miR-4294, hsa-miR-4295, hsa-miR-4296, hsa-miR-4297, hsa-miR-4299, hsa-miR-4300, hsa-miR-4301, hsa-miR-4302, hsa-miR-4303, hsa-miR-4305, hsa-miR-4306, hsa-miR-4307, hsa-miR-4308, hsa-miR-4309, hsa-miR-431-5p, hsa-miR-4310, hsa-miR-4311, hsa-miR-4312, hsa-miR-4313, hsa-miR-4314, hsa-miR-4317, hsa-miR-4318, hsa-miR-4319, hsa-miR-4320,
hsa-miR-4322, hsa-miR-4323, hsa-miR-4324, hsa-miR-4325, hsa-miR-4326, hsa-miR-4327, hsa-miR-4328, hsa-miR-4329, hsa-miR-433-3p, hsa-miR-433-5p, hsa-miR-4330, hsa-miR-4418, hsa-miR-4420, hsa-miR-4421, hsa-miR-4422, hsa-miR-4423-5p, hsa-miR-4424, hsa-miR-4425, hsa-miR-4426, hsa-miR-4428, hsa-miR-4429, hsa-miR-4430, hsa-miR-4432, hsa-miR-4433a-3p, hsa-miR-4433a-5p,
hsa-miR-4433b-3p, hsa-miR-4433b-5p, hsa-miR-4434, hsa-miR-4435, hsa-miR-4436a, hsa-miR-4436b-3p, hsa-miR-4436b-5p, hsa-miR-4437, hsa-miR-4438, hsa-miR-4439, hsa-miR-4441, hsa-miR-4443, hsa-miR-4445-5p, hsa-miR-4446-5p, hsa-miR-4447, hsa-miR-4448, hsa-miR-4450, hsa-miR-4451, hsa-miR-4452, hsa-miR-4453, hsa-miR-4454, hsa-miR-4455, hsa-miR-4456, hsa-miR-4457, hsa-miR-4458,
hsa-miR-4460, hsa-miR-4462, hsa-miR-4463, hsa-miR-4464, hsa-miR-4465, hsa-miR-4466, hsa-miR-4467, hsa-miR-4468, hsa-miR-4469, hsa-miR-4470, hsa-miR-4471, hsa-miR-4472, hsa-miR-4473, hsa-miR-4474-3p, hsa-miR-4474-5p, hsa-miR-4475, hsa-miR-4476, hsa-miR-4477a, hsa-miR-4477b, hsa-miR-4478, hsa-miR-448, hsa-miR-4480, hsa-miR-4481, hsa-miR-4482-3p, hsa-miR-4482-5p,
hsa-miR-4483, hsa-miR-4484, hsa-miR-4485-5p, hsa-miR-4486, hsa-miR-4487, hsa-miR-4488, hsa-miR-4489, hsa-miR-4490, hsa-miR-4491, hsa-miR-4492, hsa-miR-4493, hsa-miR-4494, hsa-miR-4495, hsa-miR-4496, hsa-miR-4497, hsa-miR-4498, hsa-miR-4499, hsa-miR-449a, hsa-miR-449b-3p, hsa-miR-449b-5p, hsa-miR-449c-3p, hsa-miR-449c-5p, hsa-miR-4500, hsa-miR-4502, hsa-miR-4503,
hsa-miR-4504, hsa-miR-4505, hsa-miR-4506, hsa-miR-4507, hsa-miR-4508, hsa-miR-4509, hsa-miR-450a-1-3p, hsa-miR-450a-2-3p, hsa-miR-450a-5p, hsa-miR-450b-3p, hsa-miR-450b-5p, hsa-miR-4510, hsa-miR-4511, hsa-miR-4512, hsa-miR-4513, hsa-miR-4514, hsa-miR-4516, hsa-miR-4517, hsa-miR-4518, hsa-miR-4519, hsa-miR-451a, hsa-miR-451b, hsa-miR-452-3p, hsa-miR-452-5p, hsa-miR-4520-2-3p,
hsa-miR-4520-3p, hsa-miR-4521, hsa-miR-4522, hsa-miR-4524a-3p, hsa-miR-4524a-5p, hsa-miR-4524b-3p, hsa-miR-4524b-5p, hsa-miR-4525, hsa-miR-4526, hsa-miR-4528, hsa-miR-4529-3p, hsa-miR-4530, hsa-miR-4531, hsa-miR-4533, hsa-miR-4534, hsa-miR-4536-3p, hsa-miR-4536-5p, hsa-miR-4537, hsa-miR-4538, hsa-miR-454-3p, hsa-miR-455-3p, hsa-miR-455-5p, hsa-miR-4632-5p, hsa-miR-4633-3p, hsa-miR-4633-5p,
hsa-miR-4634, hsa-miR-4635, hsa-miR-4638-3p, hsa-miR-4638-5p, hsa-miR-4639-3p, hsa-miR-4639-5p, hsa-miR-4640-5p, hsa-miR-4641, hsa-miR-4643, hsa-miR-4644, hsa-miR-4645-3p, hsa-miR-4645-5p, hsa-miR-4646-5p, hsa-miR-4647, hsa-miR-4649-3p, hsa-miR-4649-5p, hsa-miR-4650-3p, hsa-miR-4650-5p, hsa-miR-4651, hsa-miR-4652-3p, hsa-miR-4652-5p, hsa-miR-4653-3p, hsa-miR-4653-5p, hsa-miR-4654, hsa-miR-4655-5p,
hsa-miR-4656, hsa-miR-4657, hsa-miR-4659a-3p, hsa-miR-4659a-5p, hsa-miR-4659b-3p, hsa-miR-4659b-5p, hsa-miR-466, hsa-miR-4660, hsa-miR-4661-3p, hsa-miR-4662a-3p, hsa-miR-4662a-5p, hsa-miR-4662b, hsa-miR-4663, hsa-miR-4665-5p, hsa-miR-4666a-3p, hsa-miR-4666a-5p, hsa-miR-4666b, hsa-miR-4667-3p, hsa-miR-4667-5p, hsa-miR-4668-3p, hsa-miR-4668-5p, hsa-miR-4669, hsa-miR-4670-3p, hsa-miR-4671-3p, hsa-miR-4671-5p,
hsa-miR-4672, hsa-miR-4673, hsa-miR-4674, hsa-miR-4675, hsa-miR-4676-3p, hsa-miR-4676-5p, hsa-miR-4677-3p, hsa-miR-4677-5p, hsa-miR-4678, hsa-miR-4679, hsa-miR-4680-3p, hsa-miR-4680-5p, hsa-miR-4682, hsa-miR-4683, hsa-miR-4684-3p, hsa-miR-4684-5p, hsa-miR-4685-3p, hsa-miR-4685-5p, hsa-miR-4686, hsa-miR-4687-3p, hsa-miR-4687-5p, hsa-miR-4688, hsa-miR-4689, hsa-miR-4690-3p, hsa-miR-4690-5p,
hsa-miR-4691-3p, hsa-miR-4691-5p, hsa-miR-4692, hsa-miR-4693-3p, hsa-miR-4693-5p, hsa-miR-4694-3p, hsa-miR-4694-5p, hsa-miR-4695-3p, hsa-miR-4695-5p, hsa-miR-4696, hsa-miR-4697-3p, hsa-miR-4697-5p, hsa-miR-4698, hsa-miR-4699-5p, hsa-miR-4700-5p, hsa-miR-4701-3p, hsa-miR-4701-5p, hsa-miR-4703-3p, hsa-miR-4704-3p, hsa-miR-4704-5p, hsa-miR-4705, hsa-miR-4706, hsa-miR-4707-3p, hsa-miR-4708-3p, hsa-miR-4708-5p,
hsa-miR-4709-3p, hsa-miR-4709-5p, hsa-miR-4710, hsa-miR-4711-3p, hsa-miR-4711-5p, hsa-miR-4712-5p, hsa-miR-4713-3p, hsa-miR-4713-5p, hsa-miR-4714-3p, hsa-miR-4715-3p, hsa-miR-4716-3p, hsa-miR-4716-5p, hsa-miR-4717-3p, hsa-miR-4717-5p, hsa-miR-4719, hsa-miR-4720-3p, hsa-miR-4721, hsa-miR-4722-3p, hsa-miR-4722-5p, hsa-miR-4723-3p, hsa-miR-4723-5p, hsa-miR-4724-3p, hsa-miR-4724-5p, hsa-miR-4725-3p, hsa-miR-4725-5p
